ADP binding
Candida dubliniensis CD36, Gene Ontology annotations

Binding to ADP, adenosine 5'-diphosphate.

Identifier: GO:0043531
Synonyms: adenosine 5'-diphosphate binding; adenosine diphosphate binding
Parent terms: is a adenyl ribonucleotide binding; is a anion binding
Aspect: molecular function
Evidence codes: IEA electronic annotation

Genes annotated directly (2):
- SNF4 (AMP-activated serine/threonine-protein kinase regulatory subunit): enables, IEA
- ATP2 (F1F0 ATP synthase subunit beta): enables, IEA
